Organism: Danio rerio
Source: Gene Ontology annotations
Aspect: molecular function
Evidence codes: IBA biological aspect of ancestor; IEA electronic annotation

Genes annotated directly (1):
- fdxr: enables, IBA; IEA

GO term: ferredoxin-NADP+ reductase activity
Catalysis of the reaction: 2 reduced [2Fe-2S]-[ferredoxin] + NADP+ + H+ = 2 oxidized [2Fe-2S]-[ferredoxin] + NADPH.
Identifier: GO:0004324
Synonyms: ferredoxin-NADP reductase activity
Parent terms: is a ferredoxin-[NAD(P)H] reductase activity
